Organism: Drosophila melanogaster
Source: FlyEnrichr library GO Cellular Component 2018
Set type: genes annotated to a Gene Ontology cellular component

Genes (11):
ash2, Dpy-30L1, Hcf, Lpt, Ncoa6, Pa1, Ptip, Rbbp5, trr, Utx, wds

Set: MLL3/4 complex (GO:0044666)
